Organism: Mus musculus
Source: miEAA, miRPathDB GO Biological process mature

microRNAs (6):
mmu-miR-148a-3p, mmu-miR-148b-3p, mmu-miR-152-3p, mmu-miR-1960, mmu-miR-378a-3p, mmu-miR-509-5p

microRNA set: positive regulation of immunoglobulin production
